Relations of Homo sapiens MRPS23 in MSigDB transcription factor motif sets, through Pathway Commons

MRPS23 has its expression controlled by JUN; MECOM; MEF2A; POU1F1.